# Breast_Jansen05_81genes

Organism: Homo sapiens
Source: GeneSigDB
Tissue: Breast
Study organism: Human
Platform: Custom cDNA Array
Source paper: PMID 15681518, Figure21

Figure 2. 81 gene signature for tamoxifen-resistant breast carcinomas

Genes (46):
- ACOT12 (acyl-CoA thioesterase 12)
- AGL (amylo-alpha-1,6-glucosidase and 4-alpha-glucanotransferase)
- APPBP2 (amyloid beta precursor protein binding protein 2)
- BNIP3 (BCL2 interacting protein 3)
- CAMTA1 (calmodulin binding transcription activator 1)
- CASP2 (caspase 2)
- CDC42EP4 (CDC42 effector protein 4)
- CLCA1 (chloride channel accessory 1)
- COL1A1 (collagen type I alpha 1 chain)
- COX6C (cytochrome c oxidase subunit 6C)
- DBR1 (debranching RNA lariats 1)
- DLX2 (distal-less homeobox 2)
- DNAJC8 (DnaJ heat shock protein family (Hsp40) member C8)
- ENO2 (enolase 2)
- FAM8A1 (family with sequence similarity 8 member A1)
- FCGRT (Fc gamma receptor and transporter)
- FN1 (fibronectin 1)
- GABARAPL1 (GABA type A receptor associated protein like 1)
- GNAQ (G protein subunit alpha q)
- HLA-C (major histocompatibility complex, class I, C)
- IL4R (interleukin 4 receptor)
- INPPL1 (inositol polyphosphate phosphatase like 1)
- ISG20L2 (interferon stimulated exonuclease gene 20 like 2)
- ITIH1 (inter-alpha-trypsin inhibitor heavy chain 1)
- LDHA (lactate dehydrogenase A)
- LOX (lysyl oxidase)
- MAP2K4 (mitogen-activated protein kinase kinase 4)
- MYO1B (myosin IB)
- NEB (nebulin)
- NFATC3 (nuclear factor of activated T cells 3)
- NPM1 (nucleophosmin 1)
- PRPSAP2 (phosphoribosyl pyrophosphate synthetase associated protein 2)
- PSAP (prosaposin)
- PSME1 (proteasome activator subunit 1)
- SERPINB1 (serpin family B member 1)
- SIAH2 (siah E3 ubiquitin protein ligase 2)
- SLC25A40 (solute carrier family 25 member 40)
- SMARCA4 (SWI/SNF related BAF chromatin remodeling complex subunit ATPase 4)
- SPARC (secreted protein acidic and cysteine rich)
- STBD1 (starch binding domain 1)
- TIMP3 (TIMP metallopeptidase inhibitor 3)
- TNC (tenascin C)
- TPI1 (triosephosphate isomerase 1)
- TXN2 (thioredoxin 2)
- UFD1 (ubiquitin recognition factor in ER associated degradation 1)
- UGCG (UDP-glucose ceramide glucosyltransferase)
